Term: tissues, cell types and enzyme sources (part 4 of 4)
Species: Homo sapiens
Database: TISSUES (Jensen lab), knowledge channel; confidence from 1 to 5
Description: A structured controlled vocabulary for the source of an enzyme. It comprises terms of tissues, cell lines, cell types and cell cultures from uni- and multicellular organisms.
Identifier: BTO:0000000
Child terms with annotated genes: animal (15956); organism form (3928)
Aspect: BrendaTissueOBO

Genes annotated directly: confidence 4, UniProtKB-RC, continued:
THG1L, KRT33A, SEMA6D, SLC2A2, TPRG1L, BIK, CYP3A43, KRTAP10-6, PARP14, CFAP70, FGF13, DMAC1, SUMO3, CRYAA, SKAP1, L2HGDH, NAXD, LMBR1, HSPA9, XPNPEP2, ALCAM, DUSP12, TMEM192, PGAP4, ASTN1,
TRAF1, NFKBIE, FCRL4, RPS25, CYP2J2, GUCY2F, SNPH, CREB3L4, ADAMTS9, ESPL1, HCN1, MSRB2, MAP7, MVD, KLHDC7A, SECTM1, DHX9, FRZB, BABAM1, TPP2, HSD17B2, AMER2, RTP5, SIGLEC9, TAFAZZIN,
XAB2, KANK1, ELMO3, ABI3BP, PDCD2, RPS7, KRTAP4-6, GTF2H2C, C2CD2, HNRNPDL, TEN1, ZMPSTE24, TALDO1, MANSC1, KLK1, LRRTM1, KLF12, ZNF746, APOL3, IFT27, TTR, LGALS9B, NFKBIA, SEC63, RNASE9,
SLC46A2, MORC3, SDC2, ZNF700, CELF1, RBM41, CTSL, PHF24, ZNF582, CCDC125, CEACAM7, PLPP3, IMMP2L, TASOR, H2BC7, ADCYAP1, PDXK, RIPK4, DNM1L, FAM241A, PLP1, MYO5A, MMUT, PRPSAP1, XBP1,
THAP7, CLSPN, MAP3K9, ILKAP, LYN, TCP11, C1QL1, ZFAT, RLN1, BRF1, PSMD7, PRKCQ, TPCN1, C5orf63, GRIN1, SPATS2, TMED9, SAXO4, TSBP1, CD1A, CCDC87, HIBCH, NOTCH1, XAF1, IP6K3,
LYZL6, CPB2, TMED7-TICAM2, FMR1NB, AMY2A, SPMIP9, TRIM35, OR9A2, C1orf162, STK36, ELL2, ASPN, CIMIP2A, SMO, CDK5RAP2, AHCTF1, ACTL6A, PDF, ERAP2, ZNF684, SPDL1, UBE2R2, CCL15-CCL14, ROCK1, ING2,
GPAA1, F5, PSMD11, SORBS3, NARS2, KRTAP5-9, UGT1A6, DOCK6, EMC10, NDUFAF3, PSMD2, EDARADD, RBMY1D, BMPR2, GLUD1, DNTT, KRT13, VSIG8, TCF7L2, PHACTR3, SLC7A5, NFYC, CHIT1, PRPF38B, DPF3,
GNE, PRIMPOL, UBE2B, JAZF1, TRIP13, PCDHGA3, FLVCR2, TMEM9, OAS1, CEBPE, BDP1, IFI27L1, CACYBP, PCK2, ALDOB, MRAS, RPS5, RNF43, MRS2, PCDHA12, DCTN2, COX20, TMEM51, NBR1, MISP,
NPDC1, BAIAP2L1, APOBEC3B, IPO5, ADGRA3, NBAS, TMPRSS6, SOX3, SPCS3, NPHS1, RCOR1, ATXN7, OXA1L, TRIP6, THAP11, POFUT1, LMTK2, IPO13, PHKG2, FANCA, PIP, IL13RA1, EML2, LALBA, GUCY1B1,
SLC25A40, BTAF1, CYP2S1, MMP9, RNF6, PDP2, CASP7, AADACL2, FCHO2, PRKCB, ABHD3, GSG1, FLYWCH1, VPS51, TRIB3, PRKACG, NHS, GMPS, SYT16, TRIM44, DLG5, TNS4, TM9SF1, CAPN12, CLEC2D,
SP100, HSPB7, GMEB1, ARMC6, DDX20, FCRL5, HSD11B1, XPC, KRT4, ACSM1, CCL5, RIF1, PIK3CG, SLC22A6, GRM2, IRAG2, GALT, ZFP28, BOLA2B, RPL22, LRRC37A3, JUNB, SPAG11A, CX3CL1, CA12,
CLPSL1, ZFYVE16, ARPC2, GLOD4, SLC6A3, MLLT6, TMX2, ARMH4, CAPN9, DNAL4, CPA3, NT5DC3, OSGEP, C1RL, ASTN2, HEMGN, TFF1, P2RY14, CNTN1, PRAME, ITPRID2, VAPA, RPRD1B, SIAH1, RBM14-RBM4,
CSNK1G3, TBC1D20, HMCES, VPS28, MDM2, ASPM, HES2, MAPKAPK3, CALML6, XCL1, POU2F3, DPM1, ASB10, GTPBP4, CCDC126, SSX2B, CBY1, PUS10, VPS29, KPTN, TMEM125, RASGRP4, ZNF629, ZNF385C, ANKRD28,
TCTN3, FRMD4A, CPT2, PMFBP1, C19orf47, ARPC5L, HSPA5, CR1L, ZNF652, MFAP2, ZNF784, CD320, CYP2C8, PLCD4, PSG4, B3GNT2, CDK2, TOP1MT, ADAD1, EVA1B, BBS10, ANP32B, MRAP2, GABRG1, FIGLA,
MZT2A, AGO4, NOL4, SLC39A2, FAM193B, MAN2B1, NSMCE4A, EPX, GRIPAP1, ZPLD1, METTL4, CORO2A, USP51, LEMD3, MOB3A, ZNF512B, BTBD10, COQ6, SLC25A15, BCL6, MVB12A, H4C6, EBP, EPN3, CCNB1IP1,
TIMM17B, EFCAB13, GRIK3, HOXB6, PIGB, MT2A, KATNA1, ALDH1L1, DCBLD2, VPS26C, NLRP5, PERM1, PRKD3, STS, LRRC8A, STAT5A, CACHD1, DHODH, KICS2, DMRTA1, SKIC3, PLEKHG7, ABCE1, WDR36, KLHL13,
CPLANE2, ZCCHC13, PAPOLG, SYNGR1, APOL6, GIN1, TMEM40, PKLR, SUN3, SLC5A5, BLTP3A, YPEL2, RAB4A, NCAPG, SYNE2, SMG7, EMCN, UGT2B4, GNL2, KY, DUOX2, CDK19, FREM1, SYNM, ST13,
CIB2, ECM1, LITAF, GJC3, ZBED4, FBXO15, THPO, GOSR2, MUS81, PLAU, MTAP, VAT1, ABCC5, GTPBP8, AOC3, NUP43, HMGXB3, CCDC89, ANAPC10, EXTL1, ZNRF3, CYP1B1, STXBP6, NRGN, C6orf58,
FAR2, ZC3H12C, UXT, GP5, DCAF17, MRPL51, NAA20, C1GALT1C1, IBTK, KRTAP10-12, SSH3, RIDA, USF3, DICER1, RUFY2, C5AR2, AK7, OLFML2B, ADARB2, NEXMIF, ARF3, GPRC5D, PAK5, TBL1X, TMCO1,
I3L0E3_HUMAN, SLC61A1, NRTN, WDR47, RMP64, BARD1, ZBTB35, ZNF383, RAN, DTD1, NRN1, SFMBT2, NPVF, VAMP8, PSD3, REEP6, RAB3C, SF3B5, KLB, L3MBTL2, NAXE, LMBRD1, RAX, TMEM255B, KIAA0513,
SIRPA, PPT2, SPSB3, KLHL40, KIAA1549L, AKT1, LIMS2, FGD6, KRTAP1-1, TRAK2, SPIC, PLVAP, PEF1, SLC35B1, H4C13, CD302, ACTN2, FILIP1, RAB11FIP4, VPS45, ODC1, JRKL, GP1BA, CD244, ZXDC,
CLEC18C, F5H8K0_HUMAN, GNAT1, CYRIA, CDX1, MSL1, ZFPM2, JADE3, LYL1, SETDB2, INO80C, GALNT16, RPS17, NAB1, AFG1L, SUSD1, SDR39U1, ATG4C, GNA15, DEFB4A, ZNF8, NPTX2, CCDC120, KRT35, ARHGAP44,
VILL, ERCC1, GABRA4, PSAP, TMEM252, TUSC3, MSX1, AIG1, RAB3D, PDSS1, MAP4, SUMO2, CCDC47, CDY1, AKAP5, LEFTY2, CYP4F2, SLC25A29, SPINK2, KRTAP10-11, NUP214, PAX4, DEFB126, RYR2, ENTREP3,
ARHGAP11A, IL12RB1, GAPVD1, ZNF587, RADIL, ACTR6, RBM47, PPP4R3A, SLC25A19, RUFY1, CFAP410, ELK1, ZP3, SOX7, TRPC6, EMP2, CR2, SLC35F2, ZBTB4, FADS2, KRTAP9-3, KCTD3, SEC14L1, TLE1, MIEF1,
OR9K2, PSENEN, MELTF, FARSA, ATP1A1, SLC26A11, ERGIC3, LAMTOR4, C14orf132, RPL36AL, RPS4Y1, ZBTB32, RPS19BP1, PARP8, USF1, ERMAP, PRKCH, SENP6, INPP5A, HVCN1, ZNF665, FBXO33, ABHD10, CHCHD2, PUM3,
RAB13, EDIL3, LYRM1, FLRT3, ZNF813, COASY, ACVR2B, ERP44, PIM3, ECHDC3, EEF2KMT, PRR15, STAB1, EPS8L3, KRT81, PCDHGB4, NUP58, HBQ1, HAL, DNTTIP2, EFEMP2, PCDHGB3, KYAT3, RHOU, CST3,
OR2AG1, CNTNAP2, FTSJ1, CUL1, DAGLB, GPC3, IDH3A, EEF1AKMT3, NUDT18, SLC19A4P, ZNF717, H2BW1, BTG3, SIRT1, GNAS, PIWIL1, XRCC6, PNMA2, RIT2, EGFL7, ZBTB7B, SLC4A1AP, NOC3L, IL18, PAK1,
ELMOD2, TNRC6C, RNPS1, GALNTL5, SH3PXD2B, PDIA3, IFNA5, OSR2, SLC35A1, KCNS3, CABP1, RRP1, CIAO1, AKAP11, ZMAT5, MB21D2, TSFM, SHC2, ATP1B1, CSNK1E, MYADM, OR9Q1, ARSG, CFHR1, CYREN,
SLC49A4, IGSF6, ZNF573, MSRB3, INTS13, PPARGC1A, DPYSL3, UROD, LMAN2L, HAS3, LRP8, OPA3, TARS3, PDS5A, MYH11, MT1H, PSMB4, DPH5, LRRC4C, FRA10AC1, RELT, ADCY6, TMEM91, ATP2C2, RNF19A,
DCHS2, RUBCN, MAT1A, MAOB, LPAR1, LRIT2, CLK2, TRARG1, ATP5IF1, GLYCTK, P2RX5, USP15, IL1RAPL2, CA7, SEPTIN2, TMEM25, TWSG1, TGM2, TM4SF4, AQP4, DDX10, ZNF799, HNRNPC, KCNS1, LAMB4,
KLHL6, SLC7A13, H6PD, ARTN, TP53BP2, SNAP23, RNF150, PPP1CB, CHRNA2, LPCAT2, CCDC88B, TBPL1, RIBC2, C15orf62, LCK, IRAK1, ZNF143, NGF, SLC17A7, OTC, MPND, INA, CDAN1, INKA1, PIN1,
ZNF625, SEMA4B, SH3BP1, HEG1, NIT2, H1-4, PLD5, RAB23, MRPL3, SCNM1, RTN4R, RBM3, GABRA5, TMEM81, DEFB106A, MRPS6, VAMP3, PALM2AKAP2, MATN1, COL14A1, TMCC3, SYT9, CYBA, NKTR, OPN1SW,
KCNK3, CLCNKB, RASAL3, CCDC62, ABCB6, CCDC70, NDC80, SUCLA2, DDTL, BCO1, MYH14, CMSS1, PTPN11, CHST8, DNAJB11, CETN3, RAP2C, ATG13, GIMAP1, AXIN2, TNPO2, APOA5, SEC13, RENBP, CDCP1,
NLGN3, PSME2, CDK14, HS3ST3B1, ARFGAP2, RPS2, PTEN, HNRNPA0, ZSCAN9, GATAD2A, KRTAP10-3, GORAB, ATP5F1A, CA2, JUND, MTMR6, IL36G, DCLK2, UCKL1, HOXB5, PCDHAC2, POU5F1B, BAG5, SLC30A9, NACAD,
CIZ1, GZMK, ZNF529, TUBB4B, MOCOS, CATSPERE, DRAM2, TMEM114, TRPV4, SSPN, Q86TU3_HUMAN, SUPT7L, CLPTM1, ZNF750, TMPRSS3, EML5, ADAMDEC1, PTRH1, ZNF808, GAMT, RNF34, BZW1, CRYGS, ASB1, LFNG,
DNAH10, SLC17A5, TRIM14, VPS9D1, TSR3, DOHH, SERPINI1, ID3, PHEX, TRIM6, UNC119B, NCEH1, TSR1, ACTRT1, IDO2, ATG5, SLC7A7, ZNF233, RRAGB, CRAMP1, PRPS1, DUSP10, AFF4, TP53TG3, ANKRD9,
CD33, NEURL4, HSPA6, HEATR9, ZSWIM9, H0YGG7_HUMAN, DDR2, AGPAT4, NUMB, ABHD12B, TTK, MASP1, TEDDM1, HPS5, AKAP19, PPP6R1, YARS2, PFN2, DHX37, ME3, TLR10, RLIM, PDZD8, CYP4X1, TMPRSS5,
BAZ2A, CFAP20, ZNF662, SPATA31D1, ARRB2, CRHBP, PLAGL2, GTPBP6, H4C5, TUBD1, NDUFA8, IGF2BP3, SLC25A44, CCP110, MXI1, TMC5, SPATA9, ATG4A, ENPP4, COPS4, MYH7B, OPRM1, ZNF879, LRRC37B, GPR137B,
EIF4A2, CTDSP1, IRS2, USP53, VDAC2, TRIM47, OR4D5, IL10RA, FTL, HTR1E, RRAGA, KRTAP10-8, UBE2M, ASXL2, SCN1A, ETNK2, PSME1, PRP4K, LDLRAD3, ARF6, GPHN, CDK17, TXNDC15, SOD1, TAS2R19,
COPZ1, BIRC6, ARHGAP11B, ZNF710, PHF21A, OLIG2, SLC15A3, BAG4, CIT, RPL35, RHBDF1, ZNF148, UNC119, ISCA1, MAP1LC3A, CNBD2, DTYMK, TOM1, FSCN3, CHAF1A, RNF114, ERCC6L2, GLS2, SRSF5, ANO9,
FCER1A, TNFRSF13B, ZNF521, FAM24B, SNX12, RUFY4, HOXB4, CEP164, DLX4, DAD1, KCNJ10, PSD, CBX4, CD274, ARSK, FAM110A, PKP3, AK9, PTGR3, H2BC12, KRTAP19-8, WNT6, CACNA1S, ABL1, RETNLB,
SLC10A7, BST1, TBX5, TDRD3, EPHA8, VTCN1, CRIPTO, KRTAP3-3, RGS7, RGMA, SLC12A6, ZNF12, STAG2, NGB, BCL9L, SMG1, CGREF1, TNNI2, NDUFB8, LIMS3, MRPS21, TSSK3, CD28, CEP97, SHH,
UBE2E3, ATP6AP1, DNMT3A, MCF2L, UBE2A, ZNF547, FAAH, ZNF622, XKRX, HYAL2, NOS1, ARHGEF26, CRABP2, ADAM11, GEMIN5, C9orf78, SMAP1, NUDT16L1, KCNS2, KCNQ4, LOXL1, KRTAP2-3, KCTD10, THAP9, MDGA2,
SESN1, GNAI2, EIF3F, ZNF687, NUDT1, NUBP1, MYOD1, KRT72, OAT, USP54, CENPN, SURF4, ZC3H3, MAPK3, RAD50, PLEKHG4B, ABCG4, ANXA5, FOXI1, MCOLN2, NDUFS8, SLC2A5, EXOSC6, SH3RF1, TPRX1,
OR2M3, SFI1, F2RL2, CD5L, EWSR1, SLC25A17, ANKIB1, EPHB6, TCEAL1, LGALS3BP, FUZ, GALR1, FABP3, CSRNP1, MFF, SEC14L2, DDX43, CDH3, SPP2, TRAT1, JTB, ACTA2, MRPL38, DOCK11, MT-ND2,
FBXL19, TRIM49, CLEC1A, UROS, MPZL3, GSTM1, ADAM15, DYNC1H1, ABCC2, PPP2R5A, SPATA31B1P, MFN2, DDX56, THAP5, KIF11, ARHGEF39, ARIH2, MPST, TMC3, TSPY1, NUDT6, C16orf89, NR1I3, DOK4, KRT39,
RAP2A, FOLH1, ZC2HC1A, NELFE, PADI4, CCNG2, NDUFS2, FGF22, KCNK13, TRIM42, CST2, ZNF471, BMP6, IL2RG, LRFN1, EPHA5, CAMK4, CRYBG3, ZNF880, TARDBP, PIGC, SPIN2A, LYSMD4, RGS9BP, BCAP29,
TOMM70, TBX1, SLC39A5, PP2D1, DMBT1, CD19, RBM14, ZYG11B, THSD7B, NUF2, PPP1R8, CNOT8, CWH43, PTDSS2, STRADB, ARHGEF2, KRTAP2-4, COPS6, RCE1, PDIK1L, SAMD4A, NEUROD6, PTGS1, SOX30, ENDOV,
PBX3, SMAD6, EXOSC7, ALOX5, C8G, TXLNA, NMT2, AOX1, GEMIN2, RPL15, CYP26B1, NUDT22, LRTOMT, ANGPT4, CHST2, FAM76B, CKB, S1PR3, ACY1, GULP1, TKT, CDIPT, BTC, CKMT1A, ZDHHC15,
SMCR8, CSE1L, OLFM3, ANKRD13B, SPRING1, COL18A1, WDR12, SYT11, ASF1A, PTPDC1, ZNF175, DPH7, OR56B1, PGF, MRPL35, SCHIP1, PI4K2B, ZFP90, ADCY2, BMP4, MRPS35, GLIPR1L1, ZNF658, CDH6, TNFRSF6B,
TBCE, RASSF1, AURKC, CEP112, TIRAP, TRIM8, CABP7, FNBP4, RANBP3L, SLC50A1, UQCC3, PCDHGA1, BPIFA2, PDHX, PAQR7, KCNT1, VDR, ROGDI, PILRB, RWDD3, AGAP1, PPIC, CFHR2, ALDH5A1, MMS22L,
ACOXL, MOS, ZNF532, TMEM147, MAGOHB, IL11, RRBP1, F13A1, DCDC1, FAM53A, NELFB, REN, PACSIN1, OR1J2, TRIT1, TBCD, MPPED2, TLE2, RFPL2, PDLIM5, RHO, LBP, KLHDC10, ZNF275, BAG3,
GREM2, KIF13B, DVL3, ICE1, CAMSAP2, TGM6, TMCO5A, MAMLD1, CFAP95, BRD9, WNK4, GPR156, CALHM1, HELLS, AMER1, HIPK1, TPMT, TLK1, RHOBTB1, ZFP2, POLR1B, BTNL3, ZNF69, SPESP1, SELENOW,
MRPS31, PDE4A, GPR50, GREB1, DAOA, NTF4, VIRMA, PIKFYVE, FBXL4, ELOVL4, PRDX2, GLO1, DAZ2, LDHAL6B, PDE8A, LY6D, FMNL1, HAUS4, PYGO1, WFDC6, GGNBP2, MSH6, ASB11, DRD1, RALGAPB,
SRC, WASF1, AMOTL2, LIPG, ST6GAL2, PHLDB2, TEX15, UBL3, DYRK2, TRIM36, SNU13, H2BC6, CUTC, DIXDC1, FOXN2, CYP2A6, TRIQK, MAZ, RAB33A, KRTAP20-1, COX14, ZER1, DTHD1, SCN7A, CPNE9,
ATP1A2, TRMT9B, TPST2, ATIC, ZIC4, NAA35, NBPF11, RFXAP, MBD2, NDUFB2, TADA2A, SF1, C3orf80, SAV1, FAM32A, KRTAP5-11, HNF4A, B3GNT9, IL13RA2, DENND2B, WHAMM, ENO1, ZDHHC18, ZNF595, MGAM,
EXTL2, PDCD6IP, TCP10L2, HTATIP2, B4GALT2, LAT, SYT4, KIF5B, ZNF586, TMEM165, CHMP6, ZFP3, CECR2, ZNF490, C4BPA, BFAR, HAUS2, UBP1, KIF27, GOLIM4, CAMK2A, MND1, PCDHB14, GHRHR, TNFRSF12A,
RPS6KA5, CELA2A, ACTRT3, SDR16C5, ARHGEF40, TSPAN9, DYNC1I2, CARD16, NHLH2, DSEL, PDGFRL, MCAM, NT5DC4, PTPN4, ZNF480, TIMP4, CMTM5, EDNRA, TTC5, CALHM5, PLIN2, POPDC3, KHSRP, SRI, YIPF1,
ZNF839, CALML5, IL17RD, EVI5L, ADARB1, MT1A, IZUMO4, MYOM3, ARHGAP23, GAB3, NR2F2, CUL3, CEACAM19, AS3MT, PURB, BCKDHB, ZNF268, RS1, POLR2M, ZNF189, TM7SF2, MYO9B, MCCC2, CD2BP2, ABCA7,
TET2, EPHA6, TIMM8B, LMLN, THAP6, OPN3, ELOVL5, ATP6V0C, CCDC92, ALKBH8, CCN5, SELENOS, VAC14, ARFGAP1, PPP1R1A, PUS1, RGN, ABCF2, ZFY, SYTL4, SLA2, CRADD, PRDM2, PRKAG1, ZSCAN5A,
AP2M1, PCSK7, LCMT1, CLU, APOF, CTDSPL, PSMB2, KRT3, PARD6A, ACACA, TBC1D8B, TIAL1, MUC12, RABL3, SRSF11, OLA1, PAQR9, H3-3A, TSHR, PDK1, CDIP1, PNPLA4, H4C8, DEGS1, IVD,
BUD31, SPOCK3, SLC36A1, TENT5A, GGH, SLC12A1, COQ7, FGFR2, ADI1, TOX4, GLIPR2, RRP9, SYNPO, MGAT4B, WWC1, MYL11, NME8, MUC15, PMP2, CHST9, USH1C, NAPEPLD, KPLCE, TATDN1, CHMP4C,
LRRC8B, ICAM2, RGS3, SHROOM1, PRCP, AGAP2, SLC25A45, ITGAE, LTA, STXBP1, TCP10L3, ZNF823, PCDH1, CPSF6, PIGG, RAB8A, IFT25, FN3KRP, CEP128, ASL, ZNF200, PIGN, CISD2, CIMAP1A, WASL,
FNDC3A, BLZF1, TMEM59, TCL1A, CHST13, PRH1, GJB4, PCF11, TBCB, PRDX5, HSPA14, TMEM178B, TMEM181, GNGT1, EVA1C, NT5DC2, SLC27A4, TMEM33, SERTAD4, SLC27A6, SLC7A14, TSPAN6, CIC, ZNF75A, ATL1,
TFF3, RBM12, PXMP2, PDE12, SCAF8, ZNF282, ATP6V1G1, SETD1B, MLLT10, CHM, SMYD4, CCDC181, APPBP2, ABCC4, GPATCH1, NAT2, PCOLCE2, TBC1D10B, HNRNPLL, ALDH2, ZNF396, PEX7, FICD, BRD7, ZNF816,
NDFIP2, CHD3, H2AC6, GLYATL2, RANBP3, KLK7, FHL5, IL17A, NBPF10, IRX2, CELSR2, CHI3L2, SLFN13, J3QL51_HUMAN, RPS28, C2orf15, EXOC2, GPBAR1, ITIH4, H2AZ2, TAFA4, OTUD3, GPRC5B, FAM194C, ARL16,
CRCP, RC3H2, MOSPD3, APRG1, RPP25L, RFX3, FOXO4, HGF, IRF1, DLG3, SCIN, SVIP, GFUS, LRRFIP2, GIMAP4, MYH4, WNT1, ISM1, NACC1, CIDEA, PLSCR1, CPEB1, TXN, RTCA, RPGRIP1,
AP4M1, CD151, BACE1, ZNF300, MAST4, PAK1IP1, SHC3, ECHDC1, SLC35D2, UMPS, TXNL4A, STRN3, MED18, TSPAN15, STX2, SYNPR, GON4L, TMEM163, KPNA1, ARHGAP4, MEGF8, TBC1D25, FXN, TRIM62, ITGBL1,
IL36B, WNT4, PLEC, MRPL43, AKR1B1, TACR1, MX1, ZFAND2B, EIF4EBP2, SLC46A1, NETO1, TUT4, TACC2, MOK, ZNRD2, PPM1J, ACVR1, DEPDC5, PASK, ZNF585B, JPT1, FOXM1, PSEN2, CACNB2, NDUFAF1,
IGFBPL1, SLC6A6, FNDC5, APOO, XIAP, PDCD1LG2, ZNF322, PSMC3, PCDHB5, CNFN, TROAP, PPP1R13B, DPEP1, ART3, SIRT7, MYCBP2, GNG10, LHX2, TRPC4AP, LRGUK, COPB2, PFKFB4, RPL36A, COLEC12, LTV1,
GOLGA7, PPM1F, DMTN, AGBL5, TAGLN2, CEACAM8, CYP2U1, CAPSL, CSTB, NGRN, ZFPM1, MALL, UNC13D, TMPRSS12, MME, ZBTB48, SLC38A2, VTI1A, ARAP1, BMAL1, GMPPB, MEX3D, CANT1, PKNOX1, SNX2,
ZDHHC17, LYPD1, ZMYM1, XYLB, ZNF852, SLC38A4, CRELD2, NUP188, BTNL8, CACNA1F, UCN, ZNF83, NFU1, PHKG1, PHGDH, CXADR, ZNF426, GABRA3, LARP7, PITRM1, CTSD, ELOVL2, STRN, AUTS2, LPCAT1,
ASXL3, SELE, NFE2L2, CAPRIN2, ZNF92, LIN52, KCNQ5, MESP1, CCT8L2, TNFSF12, CCL3L3, DMRT3, ATP5PO, FYRD1, PHF8, FGA, ASS1, ZNF219, PPP1R3D, TLR9, AZIN1, ZNF618, SNRK, TCF7L1, EIF2B4,
ALG2, MLLT3, NAP1L1, HABP2, MED29, ATG10, MLLT11, TMIE, UGCG, SSX2IP, SDIM1, BTBD1, TTLL7, ALG8, SPTBN4, POC5, ATP6V1B1, NCKAP1, HERC4, PLEKHF1, CDHR2, PAX6, NPR1, RNF38, FKBP7,
TRIM67, PTP4A2, PCDHB13, TBC1D10A, POLR3D, TRNAU1AP, CNST, RPL10, PRB4, ADGRG3, RAPH1, ADGRL3, SARDH, RTN4RL1, RPS6KA2, P2RX2, SMC3, IBA57, GABARAPL1, CCDC25, INHBC, METTL2B, BEST3, ZNF346, MIF4GD,
RAD17, BCAS3, MARCHF2, COMMD8, HSPE1, TSKU, OR10AD1, MECOM, UBE4A, HOXC8, ZNF85, WFDC11, LDB2, DNAJB4, OAZ1, LRIF1, DDX5, MTCH2, RDH16, MUCL1, F11R, ZUP1, PLK5, VPS8, SLC22A4,
TNFRSF10D, TMC8, FUT7, TEX14, IQCN, PCBP2, ARMC10, CPSF2, FATE1, FAM50B, TLCD3B, PGAP1, NPIPB3, ABCB8, KCNK10, NPAT, SCARA3, GCAT, COX6C, MARK3, TXN2, CD2AP, CD163, MPHOSPH6, MXD1,
TRMT13, KCNK16, FN3K, SEMA7A, VSIG10L, CRNN, NKX2-1, IFNL3, DTX4, HOXA10, GYPA, AGPAT5, GTF3C2, MS4A12, PPP2R5E, FRAS1, ARHGDIG, FAM90A1, DEDD2, TMEM74, STRIP2, RNF212, HSBP1, IRGQ, PADI1,
FBXO44, TBX10, CDS1, ROPN1L, KIF18B, KRTAP27-1, MAGOH, MPV17L, TMEM128, DKFZP761J1410, NOC2L, KLF4, BBS9, PSAT1, PDE3B, NFKBID, ADAM8, TCF20, M1AP, RALBP1, TRPS1, FADS6, CARNS1, SHOC2, TCEA1,
DOCK8, ZNF284, LRRC46, ACOT9, PCDHB10, RPAP1, MUC16, CBARP, SERTAD3, TATDN3, CASKIN1, TCP1, MRPL34, FAM169A, B3GNT7, MRPL36, CNTNAP4, SPINK9, PSMB3, RERGL, KIRREL3, SPIN2B, PAQR5, RXYLT1, H3-4,
UBQLN1, CDC42SE2, COMMD1, MFAP3, RNF185, CCDC85B, INSL6, LMOD2, STAMBPL1, CCNC, LRRC55, XPO4, ADCY3, VIPR1, SLC38A1, GPAT2, SPATA19, HIRIP3, LMBRD2, OCLN, ZFYVE19, JMJD6, DHFR2, RPUSD1, ARHGAP28,
KRT14, MEGF11, CD3D, TULP4, SOX12, INCENP, PDGFC, LYPLA1, GGT1, FAM222B, VSTM4, CSTA, ABCB7, DIS3L2, NXN, TOR2A, RNF217, AK2, NALF1, TLL1, COBL, SNX25, HOXC6, ARID3B, SIRT2,
BCORL1, CTAGE8, B3GNT1, GABPB2, SEPTIN4, ITIH3, ITGA6, GFI1, FAH, THOC7, NARF, ACO1, SLC35H1, NRDC, USO1, NEXN, RPS4X, GPN3, PAPOLB, PIGX, SLC6A5, OPCML, ATP1A3, HMMR, RRAS,
P4HA1, MEPCE, CHRNA9, CPNE2, AASDHPPT, I3L0M8_HUMAN, SULF2, OR2AT4, IFI27L2, LRIT3, OTOG, CENPO, KCNJ14, DIO2, NMNAT3, SPATA17, ICMT, PTGFRN, CCNL1, DTL, AGGF1, NFYA, DCAKD, CD79B, NSFL1C,
SCFD1, ZBED1, CNNM1, ESRP2, ARHGAP9, RETREG1, AQP1, SNTG1, HMG20B, SNRNP200, LCN15, DDX47, TNS3, PDZD2, MEMO1, KRT33B, CDADC1, RPS29, DCTN3, RARS1, KLC2, SFSWAP, KCND2, MYOCD, NT5C,
CCDC3, SULT1C4, HERC6, BNC1, SLC6A4, DACH1, MBP, LIMCH1, ZBTB11, KIF15, RAD54L2, ATP5PB, KMT2A, COP1, ABCA9, GPX2, GEMIN4, RXFP4, GJB3, CBX5, LGALS4, MAPK15, NKIRAS2, PNLIP, FTO,
CD70, SSH1, HECW1, GGA3, FGFBP1, INTS3, ZNF781, SUMO1, YIPF5, CIMAP1D, GPA33, ZNF860, CTNNA3, HES6, NDEL1, PEX2, RBMX, ERMARD, WASF3, SLC25A13, LRFN2, SLC24A4, B3GALT2, DHX35, GRINA,
CDC42EP3, ZEB2, JAK2, CDC42EP1, C1orf35, SLC25A51, KIR2DL4, MRPS2, ANKRD24, DCAF10, GRN, B3GLCT, PARP9, DENND2A, ADAM23, ENTREP1, ARSA, PRDM15, RTL10, HIF3A, SLC34A3, PLS3, BMPER, CYP2D6, TRPV6,
TMEM14A, UBAP2L, TRPM2, RMI1, ATP1B4, RMDN2, RARRES2, GTF3C4, ULK4, SCNN1G, SYNJ1, VAV1, PILRA, NDFIP1, GRK7, KCNH6, ZBTB33, MCOLN3, MRPL18, FIZ1, CHI3L1, TMSB4Y, GPATCH8, SOX21, BCL2A1,
FOXI2, TMEM102, SP3, EXOC6, B2R4A9_HUMAN, B3GALT6, AVEN, PWP1, JMJD7, HRH3, RPA3, RPL18, ZNF583, INSIG1, TMEM59L, TMEM41A, TTYH3, NRG2, SPAG6, OVCA2, HINT1, PRELID1, DACT2, LY86, APOL1,
SIGMAR1, STK33, STYK1, TM7SF3, OTUD6B, DCAF4, TAX1BP1, PDE2A, PCYT1A, CAPN6, KLF7, RAB5C, RNF181, LRRC26, DNAH17, LRIT1, FCGBP, CYP2E1, PAX3, CYTL1, SFRP1, NRXN2, PLGLB1, MS4A14, AIDA,
NAA16, POC1A, A8MZD0_HUMAN, EMC4, EOMES, OR12D2, GZMB, MTA2, RASGRP1, SHISA5, XPOT, RANBP9, CLCA4, ZNF675, ZNF57, FSD1, RCL1, COL12A1, SLC1A5, ATP5MG, S100A1, IAPP, DZIP3, DSC2, FCAMR,
ARHGEF1, CERK, KCNK4, DAZ4, GPR18, CBR1, NLRP11, NKIRAS1, P2RY2, PCLO, GTF2H3, RASL10B, FILIP1L, PCBP3, H3C8, LHCGR, ANGPTL5, CXCL13, IGFBP1, GJD3, CUL4B, PPP1R2, ELP2, AGAP3, NANP,
SCAND3, IFI44, SLCO1C1, USP3, ZNF385B, TNNC2, CHD2, CATSPER2, SHC4, ACP6, TAMM41, IRX6, SCMH1, GCK, FNDC1, REC114, EHD1, ALOX12B, CACNA2D1, PSAPL1, GPR152, HS3ST1, FOXS1, SHC1, NUDT10,
CCL13, LECT2, ELOC, USP8, ROCK2, ACVRL1, EML3, MRPS25, ZBTB26, DCK, AQP9, CDK5RAP1, GNB2, AKAP14, KANK2, MATR3, CD177, SRL, IFNA21, PLA2G4C, NCOA1, CD207, KCNMA1, WNT5A, KIF3C,
ADRM1, OR7A17, STK35, NT5C3B, ATR, CDK16, CLIC4, MOV10, VIPR2, AIFM1, CASP6, COBLL1, BCL10, BSG, MYSM1, SLC9B1, COL6A3, PRPS2, SLC44A1, PARD6G, NPRL3, TRIM49C, TRAPPC2, DCT, DERL2,
TULP1, GTPBP3, TUT7, SLC30A3, RCOR3, SLITRK4, UBE2I, KDELR3, RBMY1F, CLEC3A, CNOT6L, HILPDA, RPE65, CRKL, NUP62CL, RBM27, ZBED3, PIK3AP1, CHAD, EPHB1, PYURF, TEX29, RALY, OMG, POU4F2,
ABHD12, CLGN, PRSS22, TLK2, TIMM17A, ADGRF1, RGS18, SLC66A3, FREM2, GOLPH3L, DGKA, SPRR2G, FGF14, SLC39A9, GNB3, SLC6A7, BAZ2B, NEFH, MBLAC2, AAAS, SEMG2, IGF1, MAP6, MED7, FAM171B,
H1-3, JPH4, TMEM254, DHRS3, SAP25, LCP2, HAAO, P2RY4, CYP2C9, LAD1, MYB, CD300LG, LRP12, SH3BGRL2, ATAD3C, SSUH2, KRT6B, CKAP2, TRAPPC2L, BTBD9, GNB5, ANKRD11, SLX4, YOD1, GPR157,
ABHD14A, ZNF48, PTGES3, GAPDHS, WRNIP1, RAD21, PALM, CFAP52, EFCAB11, KCTD9, AFMID, S100A3, CENPL, ZBTB41, HCAR3, XRCC1, NXNL1, H4C2, LILRB4, GANC, YJU2B, MN1, ZNF76, PELI1, LMBR1L,
SRSF9, PKD1L1, KDELR1, SSTR1, FAM234A, PTTG1IP, RAB5A, CD22, EMILIN2, LAMP5, YBX2, ATG2A, AMPQ_HUMAN, ZNF410, SULT1E1, LRG1, AZGP1, PRR7, SLC17A6, PPT1, TCEAL3, ATP5MF, CYP8B1, ACTG2, DYNAP,
MTERF3, WDR19, POU3F4, ERGIC2, CAP2, INTS1, CASP3, CRAT, ENDOU, DZANK1, CEP290, ZNF512, PROKR2, INPP5K, FBXO25, TFPI, SFRP2, TCF19, OR13C5, ANGPTL6, QPRT, UFC1, DENR, CTNNB1, CLDN1,
ZXDB, POLB, HSFX1, SACK1G, TAF5L, PLOD3, LETMD1, PLK4, RNF186, LUC7L2, CFHR3, SRGAP2, PGRMC1, PPTC7, FASTKD2, RAB6A, SEC11A, VPS72, SGCE, ARPC4, TDRKH, SPATS2L, SEMA6B, SIRAL2, LTK,
ACSM6, SCN3B, CRTC1, PSMD13, SLC71A3P, MFSD2A, SPDEF, NGEF, ETV4, ZNF114, ARHGAP1, FAM171A1, MAK16, SLC28A2, GLB1L3, PRKDC, KCNB2, NCAM2, MED28, RMDN3, NIBAN1, POLK, TPTE, MARCHF7, SELENBP1,
PIP4K2B, TTLL5, ERCC6L, CDX2, TLR5, TRERF1, PRKCZ, GCSH, H1-8, TMEM9B, ZNF354B, IL17D, INSC, FNBP1, GBP6, CSNK1G2, SPINK6, ICOSLG, SDCCAG8, LRCH4, LMNB1, ZNRF2, DIS3, ZNF467, IGFLR1,
ZC3H7A, CCL3, ARFRP1, UPK2, ADAMTS2, PLEKHH3, DDB1, SPINT2, NUDT3, GZMA, CYB561D1, KRTAP4-3, AFF2, LAPTM4B, HMGCS1, CITED1, HDAC4, GRAMD1A, RABEP2, KRTAP4-5, NET1, MIGA2, PKM, SFMBT1, APOBEC4,
N4BP2L2, HMGB1, MYL6B, CKS1B, NUP54, MIS18BP1, RITA1, CD68, ZNF484, GMPR2, MCRS1, ZNF491, TLCD1, ERRFI1, TRPC3, CDC34, FAT2, MRPS10, PCMTD2, FKTN, B3GALNT1, MFSD1, ZNF354C, CDC42BPB, TBX20,
ADGRB1, ZFP30, WASHC5, RNF170, ZSCAN29, IL12RB2, ITFG1, HEPH, MTERF2, FLT4, FOXD4, UBE2J1, EIF4E3, POLR1C, LTBP1, GRWD1, MIDN, NNAT, CPNE8, ZNF592, TMED3, OR6K2, TCERG1, EIF3B, ZXDA,
AKAP12, KRTAP22-1, SLITRK1, SYNJ2, MYO5B, NOAZFP, MMP24, EIF4G3, CNN3, NMBR, WNT7B, BRI3, LCN2, C1QTNF5, TPM4, RRH, BRMS1L, CTH, LZTS2, SLC6A1, UCP2, SLCO4A1, KRTAP10-1, PTPN5, NFASC,
AGMO, SAP30L, DAAM1, VPS4A, CCDC136, TPBG, CNTN6, LEPR, USP14, ZDHHC7, HMGN4, CST4, BIN2, ADAMTSL4, FDXACB1, MOBP, SPAG7, SCPEP1, JAKMIP3, GRAMD1C, RCCD1, TMEM184B, C1QTNF4, TRAPPC6B, DEFB127,
ZNF425, SCD, RABL6, DBF4B, PRODH, CBX7, ZNF366, NPFFR1, MADCAM1, KRTAP19-1, CILP2, OR5P3, GPR162, APCS, CPSF4, CNGB3, NFE2L1, XPO5, RAB2B, ARVCF, AIRE, UBR7, UFD1, GNPNAT1, IGBP1,
ATP9B, POM121C, AL117481, RBM17, PRDM14, EFCAB7, RBBP5, SOCS7, DDC, SSRP1, GLCCI1, DAND5, GPR15, KPNA3, SEMA3A, TTLL10, R3HDM4, B4GALT1, NPY1R, PVRIG, MPPED1, GGT6, SDHAF2, MIER1, VKORC1,
PALB2, IZUMO2, FMO3, NR1I2, KRTAP6-3, DGKB, RHOQ, NBPF20, IL18RAP, KCNJ13, AKR7A3, SNN, LBH, ABRAXAS2, MAP3K10, GSS, MRPL16, MEF2B, TBC1D16, ZKSCAN2, DENND6A, LRR1, ZNF71, KEL, KLHL27,
CDH17, VAMP1, SLX1A, CHD1, ADD2, SLC16A12, IQSEC3, REC8, IRAK4, HSF1, FBXW5, C19orf12, CMTM8, PRSS37, IGFBP5, HPN, WIPF1, BRPF3, CDC45, GATB, MPC2, ETFRF1, MOB4, UNC50, DLGAP1,
S100A4, NRP1, LSM4, GRB2, HCRTR1, PCSK5, FBXO32, SRPX2, GALM, NR4A1, PNCK, SZT2, AVPR2, OCIAD1, DDX21, NHEJ1, LIFR, UBE2D2, HOMER2, PISD, PARD3, NTHL1, AMY2B, BHMT, CCDC81,
ARSF, SRSF1, SLC52A3, ARL13B, CRX, QCR10_HUMAN, PRTFDC1, ACLY, ASB5, CABS1, MGARP, NRP2, FERMT2, ZNF280D, ZNF555, PRUNE1, HACD2, DUSP21, KRTAP4-12, NAE1, POMT1, ERC2, SLC2A4, GPR31, HS2ST1,
CYTIP, REV1, PIGY, TMEM109, ECM2, ST6GALNAC5, OTUD5, TRMO, NUTM1, THSD7A, LRRC17, SCML2, RNPEPL1, SMPD2, CCNH, SLC49A3, TRDN, FOXL2, GNAO1, CRYBB3, WARS1, BAHD1, XKR9, SELENOH, PTMS,
TOMM6, LAGE3, ITGA3, BHMT2, GPRASP3, ABCA13, LARP1, PIF1, UTS2R, ZNF227, CCDC106, MINDY2, MICB, PTPRD, CEP68, DNAAF4, MAPK14, PHC1, ITGB3BP, PDGFRB, CCNB1, AEN, ISG20L2, THOC5, TMEM106B,
TRIP10, MCHR1, PLOD2, COL7A1, KLK11, DPM2, NDUFC1, RAD9B, FERMT1, OR52K1, ZNF207, SLC66A2, CD200, RANBP2, ZNRF1, KCNK1, CMTM4, CEP192, SLCO6A1, DNAJC8, RNF32, LRRC47, FAM9B, DLG2, GSAP,
RBM6, CEP55, CA4, FAIM, SRP14, TBC1D3F, XDH, FAM86C1P, OR52B2, LYG1, ZNF667, EEF2, HDAC1, SMAD5, MRPL39, UMOD, PRKRIP1, MAP2K3, ZG16B, CD55, GABPB1, STIM2, RAB30, ZNF257, WLS,
JOSD2, COXFA4, STAU2, TGS1, DEFB129, MTR, BTBD3, STAT1, NCKAP1L, DNAJB6, SLC25A47, CCL4L1, GALNT2, RSBN1L, SIDT2, CDC25A, CERT1, ADCY5, PEX19, LRRC19, ARHGEF9, SIN3B, ZNF461, GCLM, ZNF222,
PPEF1, SYNDIG1, ZNF106, TRMT1, SLC38A7, SDHA, GIMAP7, ZZEF1, FUT9, COL27A1, FNTA, ARL14EP, ZNF177, CYP4A11, HSPB8, HSPB6, CSF3R, KCTD15, HAX1, RXRA, TSNARE1, CDH19, NDUFB11, NOVA2, ZNF267,
CGB8, RPL5, RASAL2, LMNB2, DAB2IP, DNASE1, PSPC1, ASB3, PHF20L1, WNT7A, HNRNPM, MAP7D1, SPTLC3, RAPGEFL1, TBC1D19, MNAT1, XRCC3, PRSS54, SAP30, CENPU, CREBRF, ISCA2, SLC22A13, FXYD3, EFCAB12,
GJA1, TMEM258, SERPINB1, BTN2A2, TUFM, USPL1, KIF14, FCRL3, PTPRK, MARS1, CRYM, IFT122, SPATA2, QRSL1, AP1S2, DGLUCY, TOP2B, RPL41, AARSD1, RNASE4, GRPEL1, SNAPC5, VDAC3, MINPP1, ASPG,
HOXD8, RPL21, RHBDL2, STAT2, N4BP2, ARL14, NR2F1, GPT, ZC3H4, TMEM167B, GMPR, PPP3CA, DBR1, RAE1, EXOC3L4, GPX4, AXL, SLC19A1, ZNF479, STX10, DCTN1, TPM1, DUOX1, ANGPTL1, CCDC88C,
CHCHD10, RNASE3, FAM3C, GDPD2, C6, KPNA6, CDH24, STING1, PAX8, DHX29, GLB1L2, NSUN4, BLOC1S4, ESR1, RALB, LEMD1, TP63, GLIS3, PDK2, ARMCX4, MVK, MIA2, PSMA6, OLFM1, GP1BB,
NUDT4, MEIS1, NOXRED1, CCL17, FAM3D, HOXB9, GSTT2, NOTO, ABHD6, SPTSSB, ANKRD13D, EBPL, BLOC1S5, SERINC2, FAT3, ADK, JMJD8, ACKR2, SEMA4G, KRT40, CHN2, TNFRSF8, DIPK1C, REG1B, SHPK,
MLN, JCHAIN, FNDC11, IL18BP, CCL1, OR2A7, MGME1, PAM16, CEP57L1, ASB4, CEBPD, GTSF1L, GAS7, CLASP2, ROBO4, PABPC3, PITPNB, PPP2R1A, CEACAM21, CNPPD1, TRAPPC5, TAPBPL, IGDCC4, PLXNA2, MUC22,
SNAP29, CDH2, GOLPH3, ELANE, ZNF579, TBX2, DLX1, BAG1, PIEZO1, SLC4A2, SPATA7, ST18, GINM1, COQ3, RUSC1, DRC3, FBLIM1, DCTN5, SLC2A11, ORC6, ECEL1, B4DMQ9_HUMAN, TTF1, MYO1D, QSOX1,
CWC22, HPSE2, AADAT, LACTB2, RASSF4, ZC3HC1, CACNG7, DGUOK, HBG2, ING4, NPRL2, SPMIP6, CCR1, FSBP, GOLGA6A, ELP6, DCDC2, GUCA2A, ADAMTSL2, SEPSECS, SCGB1D1, SS18L1, BBS5, DLG4, TEX101,
PTPRR, XPO1, ARHGEF7, TOM1L1, TCF4, SLC5A2, GSDME, TEX261, ARHGEF11, B9D1, SPRED3, FAM162A, ADRA2C, FOXJ3, PPP2R3C, ALG6, SCD5, CDNF, ARHGEF15, ICAM1, CLEC6A, TM9SF2, MRFAP1, CHRNB3, ZNF584,
GRAMD2A, TIMMDC1, DUSP7, GSTO1, HAUS5, MSRB1, CACNB4, GJB6, TMEM14C, TFIP11, FAM170A, RNF168, PARG, BECN1, MBLAC1, DIP2A, SERPINA10, SPATA6, EEF1E1, ARGLU1, KRT73, IMPA1, REEP4, RAPGEF2, BICD1,
KCNK2, SMIM14, AP2A1, ETV3L, RGS17, CDC123, TIMP1, ACES_HUMAN, DCAF13, EFS, MYNN, WDR44, MRGPRD, PLPPR3, XPR1, TIGIT, DYM, NDE1, TNFRSF10B, CMTR2, CPS1, BBS4, SARAF, MIDEAS, LMOD1,
OSBPL7, KDM2A, GIGYF2, CYCS, RAVER2, BUB1B, ENOX2, KRTAP17-1, ADSS2, ZNF17, PJA2, SELL, ZNG1E, H1-5, KCNAB2, ZFX, OPN4, TUBA3D, PNPLA5, RNF169, AMY1A, SART1, RBP7, IFNLR1, SFR1,
EEF1B2, PLEKHA5, ANKS4B, ODF1, ZNF22-AS1, CBY2, PRDM4, FBXO17, TMEM179B, ZNF74, TMEM171, DPH6, ALX4, SNRPB, PCGF1, EMC2, SFTA3, BEGAIN, IL16, ZNF253, COX4I1, PLXNB3, SLC45A4, METAP2, EML1,
CUZD1, GDF5-AS1, FAM133B, ODAD2, TGFB1I1, ACSL1, H2AC1, CCL4, ABHD4, EARS2, PFKL, SNRPG, RAB3B, ATP12A, TNMD, RP1, IL2, NEU4, SH3BP4, NCLN, SARNP, IFT80, F8WBD0_HUMAN, CHKB, TMEM161B,
CDK5, RO60, RIMS4, WNT11, TAB1, GLB1L, TENM2, TMSB15B, GPC5, PRKACB, MS4A15, BCAS2, ERVW-1, COX17, CELSR3, PSCA, MYL6, SDHD, JARID2, CAB39, CENPB, POLD2, SULT1A3, DCLRE1C, CYLC2,
NPEPL1, SEC14L5, ELP4, NSMCE2, ANO2, SLC9A5, RNF123, STEAP1B, SLC14A2, ZNF705B, LMO7, FCGR3B, EMID1, TIMM21, GEMIN6, ZNF326, FGF11, ARIH1, MIOX, ACTL6B, PANX1, SNX10, RAB11FIP1, CLPS, LRTM2,
KRT79, CCDC134, NEIL1, H2BC26, CPEB3, ANTXR1, PKIG, MBTPS2, CYP17A1, NDRG1, BORA, OAF, FGFR1OP2, SPATA24, STEAP2, C12orf57, FLRT1, MRPL15, RPL38, GGT7, KRTAP3-1, RANGAP1, MAP3K13, DDX11, DTWD2,
SAA4, DRC1, G6PC1, MRPS30, ADPRHL1, STAC2, TEK, STC1, NF1, CLTB, GSN, TNKS, I6L893_HUMAN, SPAM1, PTGDS, NPNT, CXCL16, TMOD1, PTHLH, GGA1, CFAP263, RIGI, PRKCG, ZNF136, NTN4,
ZNF821, RGS8, TIE1, TAF7L, MRM1, CSTF2T, ALOX15B, PTPRC, SRGN, SETD4, EPS8L2, CD8B, UNC5D, CDC37L1, ZNF211, RBL1, ZNF276, FOCAD, CRISP3, IL33, NOL4L, SH3BP5L, RPN2, UBA1, DERL3,
ELOVL6, ARMS2, OR10A5, UBE2V1, NOD1, H3C12, ADO, UCHL5, SLC26A4, CISD3, ZNF324, FAM163A, WDR41, EXT2, RNF214, KDM1A, GTF2A1L, SEMA4A, ZNF474, HOPX, RHOT1, DTNBP1, UTP23, PTPRA, USP47,
BTN3A1, PEBP1, KTN1, CELF4, EPHA10, B4DLE8_HUMAN, TRMT6, PTPRU, MTMR1, NDUA7_HUMAN, SLC9A4, POLR2A, AIM2, ARV1, NCAPH2, ARHGAP24, SSR2, LAG3, TMEM223, CCT7, SALL1, VNN3P, TRAPPC11, TRIM37, THTPA,
TBX6, MATN2, ZBTB44, ACOT7, CDK12, UTP11, ETV7, MARVELD1, GALNT10, ZNF581, PPP1R37, F8A3, SSU72, CBR3, DNAJC15, ADAM2, KCNQ2, ORC5, TP53I3, IFNGR2, USP35, ADORA2B, TRIM61, GABRG2, IL22,
TRPV5, ZNF787, PRAM1, POLR2I, CDHR5, STK17A, CTRB2, SOS2, NXNL2, ANKS1A, MED12L, ZNF347, AGO2, COL22A1, PDCD4, MTNR1A, HPS3, GRM4, RPS8, ZNF431, GET1, XKR6, LCORL, PRR5, CIB1,
SRSF2, ART5, CDK5R2, GALNT4, TAF13, LRAT, CABLES1, TFEC, ARHGAP8, ATP8B1, IGF2, HNRNPAB, SIL1, TRIM46, PAF1, CRY2, ASXL1, CCDC141, PITPNC1, IK, TREML1, PRCC, TMEM135, AP3S2, NR6A1,
CFC1B, SPNS3, PLEKHB2, RABEPK, POU3F2, ELP3, ARHGAP45, APBA3, ADCK1, ADGRG2, TBC1D17, CDH23, DUSP5, CFAP45, CACNA2D4, ADHFE1, ZNF22, ANKRD27, DUS1L, SLC35B4, SLF1, OIP5, MRM3, DIP2C, BIN3,
KRTAP10-2, PCSK2, PSMA4, PREPL, RAB11FIP3, SYNGR3, ACBD4, DCAF12, ZZZ3, S1PR5, EOGT, NKAP, PAFAH1B2, HINT2, DNAAF1, ANKRD20A1, FBXO38, SMAD9, PARM1, TRPT1, PYGL, ITGA9, KMT5C, RPL19, OTUD6A,
ENKUR, ANXA7, INTS11, SRPX, AHCYL1, KRT7, SHANK3, CPT1B, EQTN, WBP2NL, UHRF2, ZNF232, FBXO24, SLC26A6, MSTN, ZFPL1, GBP2, TNFRSF10C, SFTPA2, LRRC8C, NOL12, P2RX6, PRH2, ZNF671, MTRFR,
ZSCAN21, FNDC3B, WDFY3, PYCARD, KIF2A, PRSS21, ZKSCAN1, PCNT, RLN2, EIF3M, PLPP4, IFITM1, PCDHGA11, SIGLEC10, STARD9, NAT9, TTC3, ZNF174, PHLDB1, TMOD4, ALS2, S100A8, KCNK6, RBMXL1, LRRC4B,
NPM2, SLC28A1, CENPQ, IRS1, PBX1, PPFIBP2, TFAP2B, AHDC1, FYB1, DHDDS, KIF23, HEATR6, NEUROG3, TPT1, CABLES2, NPC1, HPCAL4, SLC35C1, PDCD6, KDM5A, SPECC1, PINX1, ARPIN-AP3S2, PCDHA11, LONRF1,
KCNJ2, SIPA1, XPNPEP3, ZNF569, EXOC5, RPS11, FCRLB, JKAMP, CAPZA2, GNRHR, COL8A2, DAZAP2, P2RY6, CDC26, ZNF706, THAP10, SP110, HIBADH, ZNF133, TTYH2, CTCF, TMPRSS2, WFDC9, ZMYND10, GIMAP2,
SIPA1L3, PPME1, GTF2F1, SRRD, ZFP91, PIP5K1A, SSBP2, NRXN1, ZNF607, TMEM26, TIGD7, KCNB1, AMPH, H2AC4, PRPH2, CALCA, IRX1, RBM23, HYKK, SERP1, ABCA10, SACK1D, LDHA, UBN2, UQCRB,
BSPH1, TSPAN3, AQP3, RPS13, VSIG1, CPN2, ARF1, ZNF251, SLC35E1, HMOX2, GLRX2, KIR2DL1, FN1, DUSP22, CLN5, ACY3, OR7D4, RPP40, CTF1, USP49, PLA1A, C18orf54, RABGGTB, POP5, COL6A6,
ATL2, WDR1, PHACTR1, WDR81, ING1, OGT, KLK14, SNRPN, MTOR, KCNA2, FBXL20, SFTPD, PGM1, KCNMB2, KLK6, B4DIM8_HUMAN, SLC36A4, ZSCAN12, MST1, ITGAD, MRPL47, FOXO1, ADRA2A, ETV2, TOR1A,
ADH6, TSPAN17, ADGRE5, SSH2, G6PC2, IL31, BOK, LIPT1, PHF13, NKAIN4, PFDN5, TSPO, ELAC2, SINHCAF, COL3A1, ROBO1, MICAL1, USF2, MUC1, RDH5, GPR83, SPPL2A, PTPN18, ZBTB18, ISL2,
CYP4F3, ARHGAP39, CXCL9, DAAM2, PIGA, DYNC2I2, STIMATE, PAPSS1, UBE2T, TRHR, EIF6, SIN3A, TOPORS, FAM120A, SKP1, DCTN6, SOAT2, ENO3, ANO5, ZNF516, MANBA, USP2, AK8, TGFB3, HBB,
TMEM216, CDK15, TULP2, CLXN, VPS13D

Further genes annotated to more specific terms (1):
- CCR5 (C-C motif chemokine receptor 5)
